GO term: regulation of translation at postsynapse
Species: Xenopus tropicalis
Database: Gene Ontology annotations
Description: Any process that regulates translation occurring at the postsynapse.
Identifier: GO:0140245
Parent terms: is a regulation of translation at synapse
Aspect: biological process
Evidence codes: IBA biological aspect of ancestor

Genes annotated directly (1):
- eef2k (eukaryotic elongation factor 2 kinase): involved in, IBA
